Phenotype: nuclear envelope protrusion present during mitosis
Species: Schizosaccharomyces pombe
Database: PomBase single-locus phenotype annotations
Description: A physical cellular phenotype observed in the vegetative growth phase of the life cycle in which the nuclear envelope has one or more extensions that protrude into the cytoplasm during mitosis.
Identifier: FYPO:0003788
Synonyms: nuclear envelope protrusion present during mitotic nuclear division; nuclear envelope protrusion present during vegetative growth; protruding nuclear envelope during mitosis
Parent terms: is a abnormal nuclear envelope morphology during mitosis
Child terms with annotated genes: long mitotic spindle microtubules protruding beyond spindle pole body (7); long mitotic kinetochore microtubules with kinetochore at tip of nuclear envelope protrusion (1)

Genes whose perturbation gives this phenotype (7):
- alp4 (gamma tubulin complex GCP2 subunit Alp4): alp4delta1-238 (partial_amino_acid_deletion, Not assayed or wild type, microscopy) PMID:17486116
- cdc31 (centrin): cdc31-E147K (amino_acid_mutation, Knockdown, cell growth assay) PMID:12857865
- cut11 (spindle pole body docking protein Cut11): cut11-2 (amino_acid_mutation, Not assayed or wild type, microscopy) PMID:9763447
- tts1 (tetra-spanning protein 1): tts1delta (deletion, microscopy) PMID:25103238
- mis12 (MIS12/MIND complex Mis12): mis12-537 (amino_acid_mutation, Not assayed or wild type, microscopy) PMID:10398680
- apq12 (nuclear membrane organization protein Apq12): apq12delta (deletion, microscopy) PMID:32502403
- msd1 (microtubule-anchoring factor Msd1): msd1delta (deletion, microscopy) PMID:17486116

Further genes annotated to more specific terms (6):
- cut7 (kinesin-5 family plus-end directed microtubule motor, bimC subfamily Cut7)
- mis6 (centromere connector protein mis6)
- pkl1 (kinesin-14 family minus-end directed microtubule motor Pkl1)
- mto1 (gamma tubulin complex linker Mto1)
- alp7 (kinetochore-associated protein Alp7)
- klp6 (kinesin-8 family plus-end directed microtubule motor Klp6)
